# histone H3K9me/H3K9me2 demethylase activity

Organism: Bos taurus
Source: Gene Ontology annotations
Aspect: molecular function
Evidence codes: IEA electronic annotation

Catalysis of the removal of a methyl group from a di or a monomethyl-lysine residue at position 9 of the histone H3 protein. This is a dioxygenase reaction that is dependent on Fe(II) and 2-oxoglutarate.

Genes annotated directly: enables, IEA (6):
KDM3B KDM3A KDM7A PHF8 HR KDM1A

Identifier: GO:0140683
Synonyms: histone H3-di/monomethyl-lysine-9 demethylase activity
Parent terms: is a 2-oxoglutarate-dependent dioxygenase activity; is a histone H3K9 demethylase activity
